Atherosclerosis
Homo sapiens, DisGeNET, curated associations

UMLS: C0004153
Class: Disease or Syndrome

Associated genes (59):
- LDLR (low density lipoprotein receptor): score 0.70; CTD; 5 papers
- AGER (advanced glycosylation end-product specific receptor): score 0.60; CTD; 2 papers
- AGT (angiotensinogen): score 0.60; CTD; 2 papers
- HP (haptoglobin): score 0.60; CTD; 1 papers
- SIRT1 (sirtuin 1): score 0.60; CTD; 1 papers
- PPARG (peroxisome proliferator activated receptor gamma): score 0.50; CTD; 1 papers
- CYP27A1 (cytochrome P450 family 27 subfamily A member 1): score 0.45; CTD; 2 papers
- ABCA1 (ATP binding cassette subfamily A member 1): score 0.40; CTD; 1 papers
- ALOX5 (arachidonate 5-lipoxygenase): score 0.40; CTD; 1 papers
- ALOX15 (arachidonate 15-lipoxygenase): score 0.40; CTD; 1 papers
- APOA4 (apolipoprotein A4): score 0.40; CTD; 1 papers
- APOE (apolipoprotein E): score 0.40; CTD; 29 papers
- CETP (cholesteryl ester transfer protein): score 0.40; CTD; 1 papers
- CRP (C-reactive protein): score 0.40; CTD; 1 papers
- CYBA (cytochrome b-245 alpha chain): score 0.40; CTD; 1 papers
- ESR1 (estrogen receptor 1): score 0.40; CTD; 1 papers
- ICAM1 (intercellular adhesion molecule 1): score 0.40; CTD; 1 papers
- IFNG (interferon gamma): score 0.40; CTD; 1 papers
- IL6 (interleukin 6): score 0.40; CTD; 1 papers
- LPA (lipoprotein(a)): score 0.40; CTD; 3 papers
- MMP1 (matrix metallopeptidase 1): score 0.40; CTD; 1 papers
- NOS3 (nitric oxide synthase 3): score 0.40; CTD; 2 papers
- SERPINE1 (serpin family E member 1): score 0.40; CTD; 1 papers
- PLA2G2A (phospholipase A2 group IIA): score 0.40; CTD; 1 papers
- PON1 (paraoxonase 1): score 0.40; CTD; 6 papers
- PTGS2 (prostaglandin-endoperoxide synthase 2): score 0.40; CTD; 1 papers
- CCL2 (C-C motif chemokine ligand 2): score 0.40; CTD; 3 papers
- STAT3 (signal transducer and activator of transcription 3): score 0.40; CTD; 1 papers
- TLR4 (toll like receptor 4): score 0.40; CTD; 1 papers
- TNF (tumor necrosis factor): score 0.40; CTD; 1 papers
- VCAM1 (vascular cell adhesion molecule 1): score 0.40; CTD; 1 papers
- VEGFA (vascular endothelial growth factor A): score 0.40; CTD; 1 papers
- ADIPOQ (adiponectin, C1Q and collagen domain containing): score 0.40; CTD; 1 papers
- GSTM1 (glutathione S-transferase mu 1): score 0.38; CTD; 1 papers
- ALOX5AP (arachidonate 5-lipoxygenase activating protein): score 0.37; CTD; 1 papers
- CNR2 (cannabinoid receptor 2): score 0.36; CTD; 1 papers
- PLAT (plasminogen activator, tissue type): score 0.36; CTD; 1 papers
- SOCS3 (suppressor of cytokine signaling 3): score 0.36; CTD; 1 papers
- AHR (aryl hydrocarbon receptor): score 0.35; CTD; 1 papers
- SOD1 (superoxide dismutase 1): score 0.35; CTD; 1 papers
- ABCG5 (ATP binding cassette subfamily G member 5): score 0.35; CTD; 1 papers
- PARP1 (poly(ADP-ribose) polymerase 1): score 0.34; CTD; 1 papers
- NOS2 (nitric oxide synthase 2): score 0.34; CTD; 1 papers
- NR1H4 (nuclear receptor subfamily 1 group H member 4): score 0.34; CTD; 1 papers
- IGF2 (insulin like growth factor 2): score 0.33; CTD; 1 papers
- LTA4H (leukotriene A4 hydrolase): score 0.33; CTD; 1 papers
- CCL4 (C-C motif chemokine ligand 4): score 0.33; CTD; 1 papers
- SOD2 (superoxide dismutase 2): score 0.33; CTD; 2 papers
- FASLG (Fas ligand): score 0.31; CTD; 1 papers
- BCL3 (BCL3 transcription coactivator): score 0.31; CTD; 1 papers
- HRH1 (histamine receptor H1): score 0.31; CTD; 1 papers
- HSPA1B (heat shock protein family A (Hsp70) member 1B): score 0.31; CTD; 1 papers
- NECTIN2 (nectin cell adhesion molecule 2): score 0.31; CTD; 1 papers
- CCL3 (C-C motif chemokine ligand 3): score 0.31; CTD; 1 papers
- TRPV1 (transient receptor potential cation channel subfamily V member 1): score 0.31; CTD; 1 papers
- TRIM28 (tripartite motif containing 28): score 0.31; CTD; 1 papers
- CELA2A (chymotrypsin like elastase 2A): score 0.31; CTD; 1 papers
- NPC1 (NPC intracellular cholesterol transporter 1): score 0.30; CTD; 1 papers
- TTPA (alpha tocopherol transfer protein): score 0.30; CTD; 1 papers
